Organism: Xenopus laevis
Source: Alliance of Genome Resources disease annotations
Evidence codes: IEA electronic annotation

Associated genes (2):
- wfs1.L: implicated via orthology, IEA based on WFS1 (Hsa)
- wfs1.S: implicated via orthology, IEA based on WFS1 (Hsa)

Disease: Wolfram syndrome 1
An autosomal recessive disease that is characterized by diabetes mellitus, optic atrophy, and deafness as well as various other possible disorders and has material basis in autosomal recessive inheritance of homozygous or compound heterozygous mutation in the WFS1 gene on chromosome 4p16.1.
Identifier: DOID:0110629
Synonyms: diabetes mellitus AND insipidus with optic atrophy AND deafness; WFS1
Parent terms: is a autosomal recessive disease; is a Wolfram syndrome
